# epithelial cilium movement involved in determination of left/right asymmetry

Organism: Xenopus tropicalis
Source: Gene Ontology annotations
Aspect: biological process
Evidence codes: IBA biological aspect of ancestor; ISS sequence or structural similarity

The movement of cilia of epithelial cells of the Left Right Organizer (LRO), also referred to as the node in mouse or the Kupffer's vesicle in zebrafish, resulting in the leftward fluid flow across the LRO and generation or transport of a signal which determines asymmetry in an organism's body plan with respect to the left and right halves.

Genes annotated directly (3):
- ccdc39 (coiled-coil domain 39 molecular ruler complex subunit): acts upstream of or within, ISS | involved in, IBA
- dnaaf11 (dynein axonemal assembly factor 11): acts upstream of or within, ISS
- rfx3 (regulatory factor X3): acts upstream of or within, ISS

Genes annotated directly: involved in, IBA (4):
- LOC101731483
- LOC108648942
- ccdc40 (coiled-coil domain 40 molecular ruler complex subunit)
- ofd1 (oral-facial-digital syndrome 1)

Identifier: GO:0060287
Synonyms: cilium movement involved in determinationof L/R asymmetry
Parent terms: is a epithelial cilium movement involved in extracellular fluid movement; part of determination of left/right symmetry
